# X-linked parkinsonism-spasticity syndrome

Organism: Homo sapiens
Source: Orphanet rare diseases and associated genes

A rare, genetic, neurological disorder characterized by parkinsonian features (including resting or action tremor, cogwheel rigidity, hypomimia and bradykinesia) associated with variably penetrant spasticity, hyperactive deep tendon reflexes and Babinski sign.

Associated genes (1):
- ATP6AP2 (ATPase H+ transporting accessory protein 2): disease-causing germline mutation(s), PMID:23595882

Identifier: ORPHA:363654
Parent terms: is a Rare parkinsonian syndrome due to genetic neurodegenerative disease; is a Rare parkinsonian syndrome due to neurodegenerative disease
